microRNA set: olfactory bulb development (GO:0021772)
Species: Homo sapiens
Database: miEAA, GO Annotations indirect mature

microRNAs (346):
hsa-let-7b-5p, hsa-miR-103a-3p, hsa-miR-106b-5p, hsa-miR-10a-5p, hsa-miR-10b-5p, hsa-miR-1179, hsa-miR-1205, hsa-miR-122-3p, hsa-miR-1227-5p, hsa-miR-124-3p, hsa-miR-1245b-3p, hsa-miR-125a-3p, hsa-miR-1264, hsa-miR-127-3p, hsa-miR-1277-5p, hsa-miR-128-1-5p, hsa-miR-128-2-5p, hsa-miR-1281, hsa-miR-1285-3p, hsa-miR-1285-5p, hsa-miR-1288-5p, hsa-miR-1292-3p, hsa-miR-1297, hsa-miR-1301-5p, hsa-miR-132-3p,
hsa-miR-1343-3p, hsa-miR-140-3p, hsa-miR-149-5p, hsa-miR-150-5p, hsa-miR-155-5p, hsa-miR-1587, hsa-miR-15a-5p, hsa-miR-15b-5p, hsa-miR-16-5p, hsa-miR-17-5p, hsa-miR-181b-2-3p, hsa-miR-181b-3p, hsa-miR-185-3p, hsa-miR-186-5p, hsa-miR-1908-5p, hsa-miR-1909-3p, hsa-miR-192-5p, hsa-miR-194-3p, hsa-miR-195-5p, hsa-miR-196a-3p, hsa-miR-196a-5p, hsa-miR-197-3p, hsa-miR-1976, hsa-miR-199a-3p, hsa-miR-199b-3p,
hsa-miR-203b-3p, hsa-miR-205-5p, hsa-miR-20a-5p, hsa-miR-20b-5p, hsa-miR-2110, hsa-miR-2116-5p, hsa-miR-215-5p, hsa-miR-22-5p, hsa-miR-221-3p, hsa-miR-222-5p, hsa-miR-223-3p, hsa-miR-23a-5p, hsa-miR-23b-5p, hsa-miR-2467-3p, hsa-miR-25-5p, hsa-miR-26a-5p, hsa-miR-26b-5p, hsa-miR-298, hsa-miR-3119, hsa-miR-3129-5p, hsa-miR-3133, hsa-miR-3136-5p, hsa-miR-3138, hsa-miR-3147, hsa-miR-3148,
hsa-miR-3151-5p, hsa-miR-3154, hsa-miR-3158-5p, hsa-miR-3176, hsa-miR-3180, hsa-miR-3180-3p, hsa-miR-3183, hsa-miR-3186-3p, hsa-miR-3187-3p, hsa-miR-3187-5p, hsa-miR-3190-5p, hsa-miR-3196, hsa-miR-32-5p, hsa-miR-335-3p, hsa-miR-335-5p, hsa-miR-339-5p, hsa-miR-340-5p, hsa-miR-342-5p, hsa-miR-34a-5p, hsa-miR-34c-5p, hsa-miR-3620-5p, hsa-miR-3670, hsa-miR-3678-3p, hsa-miR-3680-3p, hsa-miR-3689d,
hsa-miR-369-3p, hsa-miR-3690, hsa-miR-371a-5p, hsa-miR-371b-5p, hsa-miR-372-5p, hsa-miR-373-5p, hsa-miR-374a-5p, hsa-miR-374b-3p, hsa-miR-374c-5p, hsa-miR-375-3p, hsa-miR-378a-3p, hsa-miR-3922-3p, hsa-miR-3942-3p, hsa-miR-3973, hsa-miR-424-5p, hsa-miR-4252, hsa-miR-4254, hsa-miR-4255, hsa-miR-4260, hsa-miR-4265, hsa-miR-4271, hsa-miR-4277, hsa-miR-4279, hsa-miR-4282, hsa-miR-4283,
hsa-miR-4296, hsa-miR-4310, hsa-miR-4311, hsa-miR-4322, hsa-miR-433-5p, hsa-miR-4418, hsa-miR-4420, hsa-miR-4421, hsa-miR-4425, hsa-miR-4435, hsa-miR-4439, hsa-miR-4462, hsa-miR-4465, hsa-miR-4467, hsa-miR-4480, hsa-miR-4485-5p, hsa-miR-4489, hsa-miR-4492, hsa-miR-4494, hsa-miR-4498, hsa-miR-449a, hsa-miR-449b-5p, hsa-miR-450b-5p, hsa-miR-452-5p, hsa-miR-4523,
hsa-miR-4524a-5p, hsa-miR-4524b-5p, hsa-miR-4529-5p, hsa-miR-4537, hsa-miR-455-3p, hsa-miR-4648, hsa-miR-4653-3p, hsa-miR-4654, hsa-miR-4656, hsa-miR-4664-5p, hsa-miR-4667-5p, hsa-miR-4671-5p, hsa-miR-4672, hsa-miR-4675, hsa-miR-4676-3p, hsa-miR-4677-5p, hsa-miR-4683, hsa-miR-4693-3p, hsa-miR-4699-3p, hsa-miR-4700-5p, hsa-miR-4701-5p, hsa-miR-4708-3p, hsa-miR-4716-5p, hsa-miR-4722-3p, hsa-miR-4723-3p,
hsa-miR-4725-3p, hsa-miR-4725-5p, hsa-miR-4728-3p, hsa-miR-4735-5p, hsa-miR-4741, hsa-miR-4747-5p, hsa-miR-4752, hsa-miR-4761-3p, hsa-miR-4767, hsa-miR-4769-5p, hsa-miR-4775, hsa-miR-4781-3p, hsa-miR-4789-5p, hsa-miR-4793-3p, hsa-miR-4797-5p, hsa-miR-4800-5p, hsa-miR-484, hsa-miR-486-3p, hsa-miR-493-5p, hsa-miR-497-5p, hsa-miR-499b-5p, hsa-miR-5001-5p, hsa-miR-5002-3p, hsa-miR-5002-5p, hsa-miR-503-5p,
hsa-miR-507, hsa-miR-508-5p, hsa-miR-5087, hsa-miR-509-3-5p, hsa-miR-509-5p, hsa-miR-5100, hsa-miR-514a-5p, hsa-miR-5189-5p, hsa-miR-5196-5p, hsa-miR-519d-3p, hsa-miR-520g-3p, hsa-miR-520h, hsa-miR-524-3p, hsa-miR-525-3p, hsa-miR-541-3p, hsa-miR-548ac, hsa-miR-548ae-3p, hsa-miR-548ah-3p, hsa-miR-548aj-3p, hsa-miR-548am-3p, hsa-miR-548ao-3p, hsa-miR-548aq-3p, hsa-miR-548at-3p, hsa-miR-548ay-3p, hsa-miR-548az-5p,
hsa-miR-548bb-3p, hsa-miR-548d-3p, hsa-miR-548e-5p, hsa-miR-548h-3p, hsa-miR-548j-3p, hsa-miR-548l, hsa-miR-548n, hsa-miR-548s, hsa-miR-548t-5p, hsa-miR-548x-3p, hsa-miR-548z, hsa-miR-552-3p, hsa-miR-557, hsa-miR-558, hsa-miR-564, hsa-miR-5681a, hsa-miR-5692a, hsa-miR-5699-3p, hsa-miR-5701, hsa-miR-576-5p, hsa-miR-581, hsa-miR-582-3p, hsa-miR-582-5p, hsa-miR-584-3p, hsa-miR-587,
hsa-miR-588, hsa-miR-590-3p, hsa-miR-6083, hsa-miR-6089, hsa-miR-612, hsa-miR-6128, hsa-miR-6132, hsa-miR-6134, hsa-miR-615-3p, hsa-miR-615-5p, hsa-miR-616-5p, hsa-miR-627-3p, hsa-miR-646, hsa-miR-6499-3p, hsa-miR-6501-3p, hsa-miR-6502-5p, hsa-miR-6505-5p, hsa-miR-6507-3p, hsa-miR-6507-5p, hsa-miR-651-3p, hsa-miR-6512-3p, hsa-miR-6513-3p, hsa-miR-6516-5p, hsa-miR-653-3p, hsa-miR-654-5p,
hsa-miR-655-3p, hsa-miR-660-3p, hsa-miR-661, hsa-miR-663a, hsa-miR-6720-5p, hsa-miR-6721-5p, hsa-miR-6722-3p, hsa-miR-6727-3p, hsa-miR-6735-3p, hsa-miR-6736-3p, hsa-miR-6747-3p, hsa-miR-6760-3p, hsa-miR-6768-5p, hsa-miR-6769b-3p, hsa-miR-6770-5p, hsa-miR-6778-3p, hsa-miR-6780b-5p, hsa-miR-6781-5p, hsa-miR-6783-3p, hsa-miR-6787-3p, hsa-miR-6787-5p, hsa-miR-6791-3p, hsa-miR-6793-5p, hsa-miR-6796-3p, hsa-miR-6814-3p,
hsa-miR-6816-5p, hsa-miR-6820-5p, hsa-miR-6829-3p, hsa-miR-6829-5p, hsa-miR-6830-5p, hsa-miR-6833-5p, hsa-miR-6836-3p, hsa-miR-6836-5p, hsa-miR-6838-5p, hsa-miR-6847-5p, hsa-miR-6849-3p, hsa-miR-6851-5p, hsa-miR-6852-5p, hsa-miR-6853-5p, hsa-miR-6860, hsa-miR-6872-5p, hsa-miR-6880-5p, hsa-miR-6888-5p, hsa-miR-711, hsa-miR-7111-3p, hsa-miR-7112-5p, hsa-miR-7151-3p, hsa-miR-7157-5p, hsa-miR-7158-3p, hsa-miR-744-5p,
hsa-miR-7515, hsa-miR-762, hsa-miR-766-3p, hsa-miR-7703, hsa-miR-7847-3p, hsa-miR-8062, hsa-miR-8068, hsa-miR-8069, hsa-miR-8089, hsa-miR-892c-3p, hsa-miR-9-5p, hsa-miR-92a-3p, hsa-miR-92b-3p, hsa-miR-93-5p, hsa-miR-936, hsa-miR-939-3p, hsa-miR-943, hsa-miR-9500, hsa-miR-99a-3p, hsa-miR-99a-5p, hsa-miR-99b-3p
